Organism: Homo sapiens
Source: Enrichr library DisGeNET
Set type: genes associated with a disease
Resource: https://www.disgenet.org

Genes (18):
BRD4, MBL3P, CRP, C5AR1, IL9, CCL5, CAP1, HACD1, CTAA1, PDGFB, LNPEP, NOD2, SORBS1, MASP1, MBL2, SERPINB6, FCN2, COPD

Gene list: Mannose-Binding Protein Deficiency
